microRNA set: negative regulation of myeloid cell apoptotic process (GO:0033033)
Species: Rattus norvegicus
Database: miEAA, GO Annotations indirect mature

microRNAs (4):
- rno-miR-1-3p
- rno-miR-15b-5p
- rno-miR-16-5p
- rno-miR-34a-5p
